microRNA set: Fbxl18
Species: Mus musculus
Database: miEAA, miRTarBase mature

microRNAs (3):
mmu-miR-669n, mmu-miR-129-5p, mmu-miR-324-3p
